GO term: galactosylgalactosylxylosylprotein 3-beta-glucuronosyltransferase activity
Species: Gallus gallus
Database: Gene Ontology annotations
Description: Catalysis of the reaction: 3-O-(beta-D-galactosyl-(1->3)-beta-D-galactosyl-(1->4)-beta-D-xylosyl)-L-seryl-[protein] + UDP-alpha-D-glucuronate = 3-O-(beta-D-GlcA-(1->3)-beta-D-Gal-(1->3)-beta-D-Gal-(1->4)-beta-D-Xyl)-L-seryl-[protein] + H+ + UDP.
Identifier: GO:0015018
Parent terms: is a glucuronosyltransferase activity
Aspect: molecular function
Evidence codes: IBA biological aspect of ancestor; IEA electronic annotation

Genes annotated directly: enables, IEA; IBA (4):
A0A1D5P9Q8, B3GAT1L, B3GAT3, B3GAT1
